T-B+ severe combined immunodeficiency due to CD3delta/CD3epsilon/CD3zeta
Homo sapiens, GenCC gene-disease validity submissions

Identifier: MONDO:0015703

Genes (3):
- CD3D (CD3 delta subunit of T-cell receptor complex): supportive (autosomal recessive, Orphanet)
- CD3E (CD3 epsilon subunit of T-cell receptor complex): supportive (autosomal recessive, Orphanet)
- CD247 (CD247 molecule): supportive (autosomal recessive, Orphanet)
